# Schinzel-Giedion syndrome

Organism: Homo sapiens
Source: Rat Genome Database disease ontology annotations
Evidence codes: EXP inferred from experiment; IAGP association of genotype and phenotype

An ectodermal dysplasia characterized by distinctive facial features, hydronephrosis, severe developmental delay, typical skeletal malformations, genital and cardiac anomalies, and increased tumor prevalence that has material basis in heterozygous mutation in the SETBP1 gene on chromosome 18q12.3.

Genes annotated directly (1):
- SETBP1 (SET binding protein 1): EXP from CTD PMID:23222956; IAGP from ClinVar; IAGP from OMIM; 11 more

Identifier: DOID:0070509
Synonyms: Schinzel-Giedion midface-retraction syndrome; SGS
Parent terms: is a autosomal dominant disease; is a intellectual disability; is a ectodermal dysplasia; is a Malformed Nails; is a Congenital Hand Deformities; is a Craniofacial Abnormalities
